# anterior lateral line system

Organism: Danio rerio
Source: Alliance of Genome Resources curated wild-type expression
Aspect: zebrafish anatomy

The anterior lateral line system develops from cranial ectodermal placodes, situated between the eye and the ear, that give rise to both the neuromasts and the anterior lateral line sensory nerves that innervate the neuromasts. The anterior lateral line system consists of small sensory patches (neuromasts) located superficially on the skin or just under the skin in fluid-filled canals on the head of all fishes and most amphibians and are innervated by several lateral line nerves, which project to the hindbrain. The anterior lateral line system is stimulated by local water displacements and vibrations, and detects propulsion of the fish through the water, as well as facilitating shoaling, prey capture, and predator and obstacle avoidance.

Genes expressed here (4):
- epcam (epithelial cell adhesion molecule): (Pharyngula:Prim-25, RNA in situ) PMID:16552761; (Pharyngula:Prim-5, RNA in situ) PMID:16552761
- fgf10b (fibroblast growth factor 10b): (Pharyngula:Prim-5, RNA in situ) PMID:24677486; (Segmentation:14-19 somites, RNA in situ) PMID:24677486
- neurod1 (neuronal differentiation 1): (Segmentation:10-13 somites, RNA in situ) PMID:23078916
- sfrp1a (secreted frizzled-related protein 1a): (Pharyngula:Prim-15, RNA in situ) PMID:16545988; (Pharyngula:Prim-5, RNA in situ) PMID:16545988

Further genes annotated to more specific terms (87):
- cdh6 (cadherin 6)
- vgll4b (vestigial-like family member 4b)
- s100t (S100 calcium binding protein T)
- tnfrsfa (tumor necrosis factor receptor superfamily, member a)
- il6 (interleukin 6 (interferon, beta 2))
- ildr1b (immunoglobulin like domain containing receptor 1b)
- pho (phoenix)
- cav1 (caveolin 1)
- rab11ba (RAB11B, member RAS oncogene family, a)
- hmx1 (H6 family homeobox 1)
- ndrg3b (ndrg family member 3b)
- stm (starmaker)
- mir219.1
- hspa5 (heat shock protein family A (Hsp70) member 5)
- lgr6 (leucine rich repeat containing G protein-coupled receptor 6)
- atoh1c (atonal bHLH transcription factor 1c)
- thraa (thyroid hormone receptor alpha a)
- stat3 (signal transducer and activator of transcription 3 (acute-phase response factor))
- st3gal1l (ST3 beta-galactoside alpha-2,3-sialyltransferase 1, like)
- gpr132b (G protein-coupled receptor 132b)
- gdf6a (growth differentiation factor 6a)
- grinaa (glutamate ionotropic receptor NMDA type subunit associated protein 1a)
- calb2b (calbindin 2b)
- atp1b3a (ATPase Na+/K+ transporting subunit beta 3a)
- scn1bb (sodium channel, voltage-gated, type I, beta b)
- dre-mir-182 (microRNA 182)
- pabpc1b (poly A binding protein, cytoplasmic 1 b)
- hmx4 (H6 family homeobox 4)
- atp2b1a (ATPase plasma membrane Ca2+ transporting 1a)
- ndrg4 (NDRG family member 4)
- dre-mir-183 (microRNA 183)
- hmx3a (H6 family homeobox 3a)
- tmem184a (transmembrane protein 184a)
- fzd8a (frizzled class receptor 8a)
- il6st (interleukin 6 cytokine family signal transduce)
- jak2b (Janus kinase 2b)
- mir200a (microRNA 200a)
- adka (adenosine kinase a)
- fgf10a (fibroblast growth factor 10a)
- cd74a (CD74 molecule, major histocompatibility complex, class II invariant chain a)
- irs1 (insulin receptor substrate 1)
- smpx (small muscle protein X-linked)
- cdh10a (cadherin 10, type 2a (T2-cadherin))
- myo5aa (myosin VAa)
- manf (mesencephalic astrocyte-derived neurotrophic factor)
- myo1b (myosin IB)
- cyp19a1b (cytochrome P450 family 19 subfamily A member 1b)
- rltgr (RAMP-like triterpene glycoside receptor)
- myo7aa (myosin VIIAa)
- ptmab (prothymosin alpha b)
- tbx2b (T-box transcription factor 2b)
- cacna1da (calcium voltage-gated channel subunit alpha1 Da)
- dla (deltaA)
- pcsk5a (proprotein convertase subtilisin/kexin type 5a)
- mbpa (myelin basic protein a)
- atf5b (activating transcription factor 5b)
- scn1ba (sodium channel, voltage-gated, type I, beta a)
- gmds (GDP-mannose 4,6-dehydratase)
- septin8a (septin 8a)
- anos1a (anosmin 1a)
- ptmaa (prothymosin alpha a)
- negaly6 (neuromast-expressed gpi-anchored lymphocyte antigen 6)
- fzd7b (frizzled class receptor 7b)
- eya1 (EYA transcriptional coactivator and phosphatase 1)
- irx4b (iroquois homeobox 4b)
- tnfsf10l3 (tumor necrosis factor (ligand) superfamily, member 10 like 3)
- dachb (dachshund b)
- irx1b (iroquois homeobox 1b)
- chga (chromogranin A)
- rer1 (retention in endoplasmic reticulum sorting receptor 1)
- socs3a (suppressor of cytokine signaling 3a)
- il6r (interleukin 6 receptor)
- ctbp2a (C-terminal binding protein 2a)
- cldn7b (claudin 7b)
- plxnb2b (plexin b2b)
- plxnb2a.1 (plexin b2a, tandem duplicate 1)
- neurog1 (neurogenin 1)
- adgrg6 (adhesion G protein-coupled receptor G6)
- ctbp2l (C-terminal binding protein 2, like)
- hmx2 (H6 family homeobox 2)
- tnfsf10 (TNF superfamily member 10)
- septin8b (septin 8b)
- def6a (DEF6 guanine nucleotide exchange factor a)
- zfp36l1b (ZFP36 like 1 zinc finger CCCH-type b)
- otofb (otoferlin b)
- hnrnpaba (heterogeneous nuclear ribonucleoprotein A/Ba)
- gnb1a (G protein subunit beta 1a)

Identifier: ZFA:0001468
Parent terms: is a lateral line system
Child terms with annotated genes: anterior lateral line nerve (7); anterior lateral line placode (23); anterior lateral line (60); anterior lateral line primordium (7)
